Compound: PD139499
Species: Homo sapiens
Database: Probes & Drugs

Targets (4):
- CNR1 (cannabinoid receptor 1): covalent; biochemical pActivity 6.79
- CNR2 (cannabinoid receptor 2): covalent; biochemical pActivity 6.16; cellular pActivity 6.16
- FAAH (fatty acid amide hydrolase): covalent; biochemical pActivity 7.32
- MGLL (monoglyceride lipase): covalent; biochemical pActivity 6.37
